microRNA set: GAAUUGA
Species: Gallus gallus
Database: miEAA, miRBase Seed family mature

microRNAs (1):
gga-miR-6580-5p
